Compound: PD045713
Species: Homo sapiens
Database: Probes & Drugs

Targets (6):
- CA12 (carbonic anhydrase 12): biochemical pActivity 8.11
- CA9 (carbonic anhydrase 9): biochemical pActivity 6.82
- CYP1A2 (cytochrome P450 family 1 subfamily A member 2): biochemical pActivity 6.7
- KDM4E (lysine demethylase 4E): biochemical pActivity 5.0
- MAOB (monoamine oxidase B): cellular pActivity 4.84
- NT5E (5'-nucleotidase ecto): biochemical pActivity 5.33
